Organism: Xenopus tropicalis
Source: Alliance of Genome Resources disease annotations
Evidence codes: IEA electronic annotation

Associated genes (1):
- mbtps2 (membrane bound transcription factor peptidase, site 2): implicated via orthology, IEA based on MBTPS2 (Hsa)

Disease: X-linked keratosis follicularis spinulosa decalvans
A keratosis follicularis spinulosa decalvans that has material basis in mutation in the MBTPS2 gene.
Identifier: DOID:0080754
Synonyms: keratosis follicularis spinulosa decalvans cum ophiasi; KFSDX
Parent terms: is a X-linked recessive disease; is a keratosis follicularis spinulosa decalvans
